Organism: Homo sapiens
Source: Enrichr library Rummagene transcription factors
Set type: gene sets mined from supplementary tables of open-access papers
Resource: https://rummagene.com/

Genes (570):
AARSD1, AATF, ABCC3, ABHD15, ABI3, ACACA, ACBD4, ACLY, ACSF2, ADAM11, ADAP2, ADORA2B, AKAP1, AKAP10, ALDH3A1, ALDH3A2, ALDOC, ALKBH5, ANKFN1, ANKRD13B, ANKRD40, ANKRD40CL, AOC2, AOC3, AP2B1,
ARHGAP23, ARHGAP27, ARL4D, ARL5C, ASB16, ASIC2, ATAD5, ATP5MC1, ATP6V0A1, ATPAF2, ATXN7L3, B4GALNT2, B9D1, BECN1, BLMH, BLTP2, BRCA1, C1QL1, CA10, CACNA1G, CACNB1, CALCOCO2, CASC3, CAVIN1, CBX1,
CCDC43, CCL1, CCL11, CCL13, CCL15, CCL18, CCL2, CCL23, CCL3, CCL3L1, CCL3L3, CCL4, CCL4L1, CCL4L2, CCL5, CCL7, CCL8, CCR10, CCR7, CCT6B, CD300LG, CDC27, CDC6, CDK12, CDK5R1,
CDK5RAP3, CDRT4, CENPV, CFAP97D1, CHAD, CISD3, CLTC, CNP, CNTD1, CNTNAP1, COA3, COASY, COIL, COL1A1, COPRS, COPS3, COPZ2, CORO6, COX10, COX11, CPD, CRHR1, CRLF3, CRYBA1, CSF3,
CUEDC1, CWC25, DCAKD, DDX52, DGKE, DHRS11, DHRS13, DHRS7B, DHX40, DHX58, DHX8, DLX3, DLX4, DNAAF19, DNAJC7, DRC3, DRG2, DUSP14, DUSP3, DYNLL2, EFCAB3, EFCAB5, EFTUD2, EIF1, EME1,
EPN2, EPN3, EPOP, EPX, ERAL1, ERBB2, ETV4, EVI2A, EVI2B, EZH1, FAM117A, FAM171A2, FAM222B, FBXL20, FBXO47, FBXW10, FBXW10B, FKBP10, FLCN, FLII, FLOT2, FMNL1, FNDC8, FOXN1, FOXO3,
FZD2, G6PC1, G6PC3, GAS2L2, GAST, GDPD1, GFAP, GGNBP2, GHDC, GID4, GIP, GIT1, GJC1, GJD3, GNGT2, GOSR1, GOSR2, GPATCH8, GPR179, GRAP, GRAPL, GRB7, GRN, GSDMA, HAP1,
HCRT, HDAC5, HEATR9, HEXIM1, HEXIM2, HIGD1B, HLF, HNF1B, HOXB1, HOXB13, HOXB2, HOXB3, HOXB4, HOXB5, HOXB6, HOXB7, HOXB8, HOXB9, HROB, HS3ST3B1, HSD17B1, HSF5, HSPB9, IFI35, IFT20,
IGF2BP1, IGFBP4, IKZF3, ITGA2B, ITGA3, ITGB3, JUP, KANSL1, KAT2A, KAT7, KCNH4, KCNJ12, KCNJ18, KIF18B, KIF2B, KLHL10, KLHL11, KPNB1, KRT10, KRT12, KRT13, KRT14, KRT15, KRT16, KRT17,
KRT19, KRT20, KRT222, KRT23, KRT24, KRT25, KRT26, KRT27, KRT28, KRT32, KRT33A, KRT35, KRT36, KRT39, KRT40, KRT9, KRTAP1-1, KRTAP1-3, KRTAP1-4, KRTAP1-5, KRTAP16-1, KRTAP17-1, KRTAP2-1, KRTAP2-2, KRTAP2-3,
KRTAP2-4, KRTAP3-1, KRTAP3-3, KRTAP4-1, KRTAP4-11, KRTAP4-12, KRTAP4-3, KRTAP4-5, KRTAP4-6, KRTAP4-7, KRTAP9-2, KRTAP9-3, KRTAP9-4, KRTAP9-6, KRTAP9-7, KRTAP9-8, KRTAP9-9, KSR1, LASP1, LGALS9, LGALS9B, LGALS9C, LHX1, LIG3, LINC02210-CRHR1,
LLGL1, LPO, LRRC37A, LRRC37A2, LRRC37A3, LRRC37B, LRRC3C, LRRC46, LRRC59, LRRC75A, LSM12, LUC7L3, LYRM9, LYZL6, MAP2K3, MAP3K14, MAPK7, MAPT, MBTD1, MED1, MED24, MED9, MEIOC, MEOX1, MFAP4,
MIEF2, MIEN1, MKS1, MLLT6, MLX, MMD, MMP28, MPO, MPP2, MPP3, MPRIP, MRM1, MRPL10, MRPL27, MRPL45, MRPS23, MSI2, MSL1, MTMR4, MYCBPAP, MYL4, MYO15A, MYO18A, MYO19, MYO1D,
NAGLU, NAGS, NATD1, NBR1, NCOR1, NEK8, NEUROD2, NF1, NFE2L1, NGFR, NKIRAS2, NLE1, NLK, NME1, NME1-NME2, NME2, NME2P1, NMT1, NOG, NOS2, NPEPPS, NR1D1, NSF, NSRP1, NT5C3B,
NT5M, NUFIP2, NXPH3, ODAD4, OMG, OR4D1, OR4D2, ORMDL3, OSBPL7, P3H4, PCGF2, PCTP, PDK2, PEMT, PEX12, PGAP3, PHB1, PHF12, PHOSPHO1, PIGL, PIGS, PIGW, PIP4K2B, PIPOX, PLCD3,
PLD6, PLEKHH3, PLEKHM1, PLXDC1, PMP22, PNMT, PNPO, POLDIP2, PPM1E, PPP1R1B, PPP1R9B, PPY, PROCA1, PRPSAP2, PRR11, PRR15L, PSMB3, PSMC3IP, PSMD11, PSMD3, PSME3, PTGES3L-AARSD1, PTRH2, PYY, PYY3,
RAB11FIP4, RAB34, RAB5C, RAD51C, RAD51D, RAI1, RAMP2, RAPGEFL1, RARA, RASD1, RASL10B, RDM1, RETREG3, RFFL, RHBDL3, RHOT1, RND2, RNF112, RNF135, RNF43, RPL19, RPL23, RPL23A, RPL27, RPRML,
RSAD1, RSKR, RUNDC1, RUNDC3A, SACK1G, SAMD14, SARM1, SCPEP1, SCRN2, SDF2, SEBOX, SEPTIN4, SEZ6, SGCA, SHMT1, SKA2, SKAP1, SLC13A2, SLC25A39, SLC35B1, SLC35G3, SLC35G4, SLC35G5, SLC35G6, SLC46A1,
SLC47A1, SLC47A2, SLC4A1, SLC5A10, SLC6A4, SLFN11, SLFN12, SLFN12L, SLFN13, SLFN14, SLFN5, SMARCE1, SMCR8, SMG8, SNF8, SNX11, SOCS7, SOST, SP2, SP6, SPACA3, SPAG5, SPAG9, SPATA20, SPATA32,
SPECC1, SPOP, SPPL2C, SRCIN1, SREBF1, SRSF1, SSH2, STAC2, STARD3, STAT3, STAT5A, STAT5B, STXBP4, SUPT4H1, SUPT6H, SUZ12, SYNRG, TAC4, TADA2A, TAF15, TAOK1, TBKBP1, TBX21, TCAP, TEFM,
TEKT3, TEX14, THRA, TLCD1, TMEM100, TMEM101, TMEM106A, TMEM11, TMEM132E, TMEM92, TMEM97, TMEM98, TMIGD1, TMUB2, TNFAIP1, TNFRSF13B, TNS4, TOB1, TOM1L1, TOM1L2, TOP2A, TOP3A, TP53I13, TRAF4, TRIM16,
TRIM16L, TRIM25, TRIM37, TRPV2, TSPOAP1, TTC19, TTLL6, TUBG1, TUBG2, TVP23B, TVP23C, TVP23C-CDRT4, UBB, UBE2Z, UBTF, ULK2, UNC119, UNC45B, USP22, UTP18, UTP6, VAT1, VEZF1, VMA12, VMP1,
VPS25, VTN, WFIKKN2, WIPF2, WNK4, WNT3, WNT9B, WSB1, XYLT2, YPEL2, ZNF207, ZNF286A, ZNF286B, ZNF287, ZNF385C, ZNF652, ZNF830, ZNHIT3, ZPBP2, ZSWIM7

Gene list: PMC8046804-41467 2021 22478 MOESM11 ESM.xlsx-Del AA-TCGA-Unnamed 41 TEAD1
Study: PMC8046804
